Gene list: PMC5370508-jcav08p0646s2.xls-Down-UCSC REFGENE NAME
Species: Homo sapiens
Database: Enrichr library Rummagene signatures
Study: PMC5370508
Set type: gene sets mined from supplementary tables of open-access papers
Resource: https://rummagene.com/

Labelled down (794):
ABCA1, ABHD4, ACKR3, ACTR10, ADAM11, ADAMTSL5, ADARB2, ADCY4, ADGRA1, ADGRB1, ADGRF4, ADRA2C, AFP, AGO1, AGO4, AHRR, AHSG, ALDH2, ALK, AMBP, AMBRA1, ANKAR, ANKDD1A, ANKRD1, ANKRD34C,
AOAH, APC2, APCDD1, APOB, APOE, ARG2, ARHGAP31, ARID3C, ARMC3, ARMCX4, ARPC1B, ASCL2, ASPSCR1, ATP10A, AVPR1A, AVPR2, B3GAT2, B3GNT9, B4GALNT3, B4GALNT4, BAG3, BAHCC1, BBS2, BDKRB2, BEST2,
BHLHE22, BICDL2, BLK, BLOC1S1, BMP2, BMP3, BMP6, BMP7, BMS1, BPIFB4, BRSK2, BTBD17, BTG1, BTNL9, C1QB, CACNA1E, CACNG2, CALY, CAPN15, CAPZB, CARM1, CBLN2, CBX4, CBY2, CCDC190,
CCDC25, CCDC3, CCDC40, CCDC57, CCDC63, CCDC69, CCL11, CCL13, CCL8, CCSER1, CD6, CDC42EP3, CDH16, CDH5, CDK15, CDK5R2, CEACAM1, CEACAM18, CEACAM21, CEACAM5, CEACAM6, CEACAM7, CELSR2, CEP135, CEP97,
CERCAM, CETN1, CFAP100, CFAP46, CFAP65, CHCHD5, CHD5, CHD9, CHODL, CHRFAM7A, CHRNA7, CHRNB2, CHST1, CHST10, CHST9, CHSY3, CIB3, CIB4, CILP2, CLEC3A, CLPS, CNDP1, CNKSR3, CNN1, CNNM4,
CNTNAP2, COBLL1, COL20A1, COL23A1, COL27A1, COL5A3, COL9A2, COLGALT2, CP, CPLX2, CPLX4, CPNE2, CPXM2, CRABP2, CRACR2B, CRCT1, CRIM1, CRTAC1, CRYBB2, CSMD1, CST5, CSTL1, CTCFL, CTDSP1, CUL3,
CUL9, CWC25, CXCL1, CXCL14, CXCL2, CXCL3, CXXC4, CYP1B1, CYP2E1, CYP4F22, CYRIA, CYSTM1, DAAM2, DACT2, DAO, DCPS, DCUN1D1, DDC, DDX5, DENND5B, DHX58, DIPK1C, DIPK2A, DISP1, DLG3,
DLGAP2, DLGAP4, DLX4, DMC1, DNAH10, DNAI2, DNASE2, DOCK3, DPF3, DRC11, DRD5, DSCAML1, DUSP9, E2F7, EBF1, EBF2, EBF3, EBF4, EFEMP2, EIF4B, ELFN1, ELFN2, ELOA, EMX1, ENPP6,
EPB41L3, EPHA7, EPHB3, EPS8, ESPN, ESX1, ETV2, EXOC3L4, EYA1, F9, FAM135B, FAM13A, FAM167A, FAM178B, FAM184B, FAM3D, FAT2, FBL, FBXL16, FBXL18, FBXL7, FETUB, FEZF2, FGF19, FIGLA,
FKBP8, FNDC1, FOXO1, FOXQ1, FRA10AC1, FREM1, FRMD4A, FSCN1, FSTL4, FTO, GABRA3, GABRG3, GABRQ, GABRR1, GALNT18, GALNT3, GALNT6, GALR1, GCA, GHITM, GJB2, GJC2, GLP1R, GNG11, GNG12,
GNG2, GNL1, GPC5, GPIHBP1, GPR143, GPR153, GPR4, GPR45, GPR6, GPR68, GPSM1, GRIK3, GRIN2C, GUCA2B, GUCY1B1, GUF1, GXYLT2, HAPLN3, HCN2, HDAC4, HDGFL1, HDX, HECTD3, HEG1, HELT,
HEPHL1, HHIP, HLA-DOA, HLA-DQA1, HLA-DQA2, HLA-DQB1, HLA-DQB2, HLA-DRA, HNRNPA3, HOXD11, HOXD13, HOXD9, HRC, HS3ST3B1, HSBP1L1, HSD11B2, HTRA1, IBSP, IFNG, IGDCC4, IGFBP2, IGFBP6, IGFBPL1, IGLON5, IGSF21,
IGSF5, IGSF9B, IL17A, IL20RA, IL9, IMPG1, INSM2, IQCF6, IQSEC1, IQSEC2, IRAK1BP1, IRF8, IRS4, IRX3, IRX6, ISM1, ITCH, ITGA5, ITGB5, ITM2B, IZUMO2, JAKMIP3, KBTBD8, KCNA7, KCNG1,
KCNJ3, KCNK12, KCNK4, KCNK9, KCTD13, KDSR, KIF12, KIF1A, KIF6, KIR2DL1, KIR2DL2, KIR2DL3, KIR2DL4, KIR2DL5A, KIR2DL5B, KIR2DP1, KIR2DS1, KIR2DS2, KIR2DS3, KIR2DS4, KIR2DS5, KIR3DL1, KIR3DL2, KIR3DL3, KIR3DP1,
KIR3DS1, KISS1R, KLF15, KLHL14, KLHL36, KNDC1, KRT76, KRTAP5-10, KRTAP5-2, KRTAP5-7, KSR2, L3MBTL4, LAMP5, LCP1, LCP2, LDLRAP1, LEP, LGR5, LIN28A, LINGO3, LMBRD1, LMF1, LMNB2, LMOD3, LOXL4,
LPIN2, LPIN3, LRATD1, LRP1B, LTF, LUZP2, LYPD5, LYPD6B, LZTS1, MAGEA10, MAGEA11, MAGEA3, MAGEA4, MAGEA6, MAGEA8, MAGEA9, MAGEA9B, MAJIN, MAP2K6, MAP9, MAPK4, MC2R, MCC, MCM3, MCMBP,
MCOLN3, MDGA2, MED13L, MEGF11, MESP2, METAP1, METTL24, MFF, MGAT3, MGMT, MIA3, MIER3, MIMS2, MINDY3, MKRN2, MMEL1, MMP14, MMP21, MOB3B, MON2, MORN1, MPLKIP, MRAP2, MRC2, MSANTD1,
MSRB1, MTERF1, MTHFS, MTM1, MTNR1A, MUC5B, MYH15, MYO6, MYOM2, MYRF, MYT1L, N4BP3, NADK, NAGS, NALCN, NALF2, NBEA, NCAN, NDUFAF4, NDUFC2, NDUFC2-KCTD14, NEUROD2, NFKBID, NFXL1, NHSL2,
NIPAL3, NKX2-2, NKX2-6, NKX6-1, NLRP4, NME3, NMNAT3, NOS3, NOTCH4, NOVA2, NPAS1, NPAS2, NR2F6, NRG1, NRSN1, NSUN4, NTN1, NUP153, OBSL1, OCA2, OLFM2, OLIG3, OPRM1, OR10A2, OR10A5,
OR10H1, OR10H2, OR10H5, OR4K2, OR51E2, OR51F2, OR5AC1, OR5D18, OR7A2P, OR7D4, OSBP2, OSBPL6, OVOL1, PACS1, PAG1, PALD1, PAX1, PAX9, PCK1, PCMTD1, PDCD1, PDE7B, PDHA1, PDHA2, PDS5B,
PDZRN3, PEBP4, PEX5L, PGD, PGM2, PGM2L1, PHACTR1, PHETA2, PIK3AP1, PIP5K1C, PKD2, PKD2L2, PKDCC, PKHD1L1, PKNOX2, PLA2G3, PLCG2, PLEKHG1, PLEKHH3, PLPP4, PLXDC1, PLXNA4, PNMA3, PNPLA3, POMP,
POPDC3, PPFIBP2, PPIL1, PPL, PPM1F, PPM1K, PPY, PRDM13, PRDM5, PRICKLE1, PRICKLE2, PRKAR2A, PRND, PRR12, PRR15L, PRRT2, PRXL2A, PSCA, PSD, PSD2, PSG1, PSG3, PSG4, PSG6, PSG7,
PSG8, PSG9, PSTPIP2, PTEN, PTH1R, PTPRQ, PTTG1, PTTG2, PTTG3P, RAB8B, RASGEF1C, RBBP7, RBFOX3, RBL2, RBM11, RBMX2, RBP2, RCBTB1, RCL1, REEP2, RESF1, REXO2, RFC1, RFLNA, RGS16,
RGS6, RING1, RNF11, RNF145, RNF152, RNF17, RNF217, RPS6KA2, RRAGD, RTN1, RUFY4, SALL3, SALL4, SAP30BP, SBSPON, SCFD2, SCN10A, SCN8A, SDC2, SELENOO, SERINC5, SERPINA6, SERPINB7, SFRP2, SFXN4,
SH3BP4, SH3PXD2A, SH3RF3, SHANK1, SHANK2, SHC2, SHD, SHISA3, SHISA9, SHISAL2B, SIDT1, SIX1, SIX5, SIX6, SKI, SLC16A14, SLC17A6, SLC18A2, SLC1A1, SLC1A2, SLC22A23, SLC25A10, SLC25A18, SLC27A3, SLC2A4,
SLC31A2, SLC35E3, SLC38A2, SLC38A8, SLC52A3, SLC6A1, SLC6A3, SLIT1, SMC5, SMU1, SNAPC2, SNED1, SNTG2, SOCS3, SOD3, SOFU1, SORD, SORL1, SORT1, SOWAHB, SPATA20, SPATA24, SPATA6L, SPATS1, SPEF1,
SPEG, SPICE1, SPIDR, SPIRE2, SPSB4, SRD5A2, SRFBP1, SSTR3, ST3GAL6, ST8SIA5, STARD4, STK11, STK32B, STOX2, STRN, STX7, STX8, STXBP6, SUCLA2, SUSD1, SVOPL, SYNDIG1, SYNGAP1, SYNJ2, SYNPR,
TAAR8, TAFA5, TAL1, TBC1D5, TBX15, TBX6, TCEAL5, TCERG1L, TCF15, TCF7L1, TEKT1, TENM2, TEP1, TEX13B, TEX261, TFAP2B, TFB1M, TFCP2L1, TG, TGFB1, THBS2, TIFAB, TLCD3B, TLL2, TLR2,
TLR6, TMEM120B, TMEM131, TMEM132C, TMEM132D, TMEM144, TMEM156, TMEM163, TMEM170B, TMEM18, TMEM273, TMEM39B, TMEM63C, TMSB15A, TNKS2, TNR, TNS3, TOP1, TOP3B, TP53INP2, TRABD, TREML1, TRIM15, TRIM58, TRIM60,
TRPM5, TRPM6, TRPS1, TSGA13, TSLP, TSPAN1, TSPAN5, TSPAN6, TTC39A, TTPA, TUBB2B, TWIST1, UBASH3B, UNC5A, URAD, USP29, USP51, VANGL1, VAT1L, VAX2, VIM, VIPR1, VIPR2, VOPP1, VPS37B,
VPS39, VWA5B1, WDFY3, WDR86, WFDC3, WHAMM, WNT5A, WNT6, WNT7A, WSCD1, WWOX, XKR5, YBX2, ZBED4, ZBTB38, ZBTB5, ZBTB7A, ZC3H3, ZDBF2, ZDHHC21, ZDHHC22, ZFP82, ZIK1, ZKSCAN3, ZKSCAN4,
ZNF124, ZNF136, ZNF160, ZNF333, ZNF347, ZNF423, ZNF516, ZNF536, ZNF582, ZNF665, ZNF668, ZNF670, ZNF703, ZNF777, ZNF831, ZNF880, ZNRF1, ZNRF3, ZP1
